Liver
Rattus norvegicus, miEAA, Published specific tissue mature

microRNAs (2):
rno-miR-122-3p, rno-miR-122-5p
